Gene list: chloride transport (GO:0006821)
Species: Danio rerio
Database: FishEnrichr library GO Biological Process 2018
Set type: genes annotated to a Gene Ontology biological process

Genes (41):
- cftr (CF transmembrane conductance regulator)
- clcn6 (Cl-/H+ antiporter 6)
- clcn7 (Cl-/H+ antiporter 7)
- gabra1 (gamma-aminobutyric acid type A receptor subunit alpha1)
- gabra2a (gamma-aminobutyric acid type A receptor subunit alpha2a)
- gabra3 (gamma-aminobutyric acid type A receptor subunit alpha3)
- gabra4 (gamma-aminobutyric acid type A receptor subunit alpha4)
- gabra5 (gamma-aminobutyric acid type A receptor subunit alpha5)
- gabra6a (gamma-aminobutyric acid type A receptor subunit alpha6a)
- gabra6b (gamma-aminobutyric acid type A receptor subunit alpha6b)
- gabrg1 (gamma-aminobutyric acid type A receptor subunit gamma1)
- gabrg2 (gamma-aminobutyric acid type A receptor subunit gamma2)
- glra1 (glycine receptor, alpha 1)
- glra2 (glycine receptor, alpha 2)
- glra3 (glycine receptor, alpha 3)
- glra4a (glycine receptor, alpha 4a)
- glra4b (glycine receptor, alpha 4b)
- glrba (glycine receptor, beta a)
- glrbb (glycine receptor, beta b)
- si:cabz01090193
- si:cabz01102082
- si:ch211-117c9
- slc12a1 (solute carrier family 12 member 1)
- slc12a10
- slc12a2 (solute carrier family 12 member 2)
- slc12a3 (solute carrier family 12 member 3)
- slc12a4 (solute carrier family 12 member 4)
- slc12a5b (solute carrier family 12 member 5b)
- slc12a7a (solute carrier family 12 member 7a)
- slc12a7b (solute carrier family 12 member 7b)
- slc12a8 (solute carrier family 12 member 8)
- slc12a9 (solute carrier family 12 member 9)
- slc26a1 (solute carrier family 26 member 1)
- slc26a10 (solute carrier family 26 member 10)
- slc26a2 (solute carrier family 26 member 2)
- slc26a3.1 (solute carrier family 26 member 3)
- slc26a4 (solute carrier family 26 member 4)
- slc26a5 (solute carrier family 26 member 5)
- slc26a6.1 (solute carrier family 26 member 6, tandem duplicate 1)
- slc26a6l1 (solute carrier family 26 member 6, like 1)
- zgc:153039 (zgc:153039)
